# acetylpyruvate hydrolase activity

Organism: Homo sapiens
Source: Gene Ontology annotations
Aspect: molecular function
Evidence codes: EXP inferred from experiment; IBA biological aspect of ancestor; IDA direct assay; IEA electronic annotation

Catalysis of the reaction: acetylpyruvate + H2O = acetate + H+ + pyruvate.

Genes annotated directly (1):
- FAHD1 (FAH domain containing oxaloacetate decarboxylase 1): enables, IDA PMID:21878618; EXP PMID:30348641; IBA; IEA

Identifier: GO:0018773
Parent terms: is a hydrolase activity, acting on carbon-carbon bonds, in ketonic substances
